Organism: Macaca mulatta
Source: Gene Ontology annotations
Aspect: biological process
Evidence codes: IBA biological aspect of ancestor; IEA electronic annotation

Genes annotated directly (5):
- SLC47A1 (solute carrier family 47 member 1): involved in, IEA
- SLC22A2 (solute carrier family 22 member 2): involved in, IEA
- SLC7A3 (solute carrier family 7 member 3): involved in, IEA
- SLC7A2 (solute carrier family 7 member 2): involved in, IBA
- SLC7A1 (solute carrier family 7 member 1): involved in, IBA

GO term: L-arginine import across plasma membrane
The directed movement of L-arginine from outside of a cell, across the plasma membrane and into the cytosol.
Identifier: GO:0097638
Synonyms: L-arginine import into cell
Parent terms: is a amino acid import across plasma membrane; is a L-arginine transmembrane transport
